# ceramide metabolic process

Organism: Candidozyma auris
Source: Gene Ontology annotations
Aspect: biological process
Evidence codes: IEA electronic annotation

The chemical reactions and pathways involving ceramides, any N-acylated sphingoid.

Genes annotated directly (2):
- B9J08_005309: acts upstream of or within, IEA
- CJI97_005393: acts upstream of or within, IEA

Further genes annotated to more specific terms (1):
- B9J08_002101

Identifier: GO:0006672
Synonyms: ceramide metabolism
Parent terms: is a sphingolipid metabolic process
Child terms with annotated genes: ceramide biosynthetic process (1)
